Organism: Mus musculus
Source: Gene Ontology annotations
Aspect: molecular function
Evidence codes: IBA biological aspect of ancestor; IDA direct assay; IEA electronic annotation; IMP mutant phenotype; ISO sequence orthology; ISS sequence or structural similarity

Genes annotated directly (25):
- Extl2 (exostosin-like glycosyltransferase 2): enables, IMP PMID:12562774
- Prnp (prion protein): enables, IDA (positively regulates protease binding; part of negative regulation of amyloid precursor protein catabolic process) PMID:17573534
- Crispld2 (cysteine-rich secretory protein LCCL domain containing 2): enables, IDA PMID:18757743; IBA
- Spock3 (sparc/osteonectin, cwcv and kazal-like domains proteoglycan 3): enables, IDA PMID:18757743; IEA
- Tgfbr3l (transforming growth factor, beta receptor III-like): enables, IBA
- Ptn (pleiotrophin): enables, ISO
- Spock2 (sparc/osteonectin, cwcv and kazal-like domains proteoglycan 2): enables, IDA PMID:18757743; IEA
- Vit (vitrin): enables, IDA PMID:18757743
- Bgn (biglycan): enables, IDA PMID:18757743
- Mamdc2 (MAM domain containing 2): enables, IDA PMID:18757743
- Prss34 (serine protease 34): enables, IDA PMID:18757743
- Tgfbr2 (transforming growth factor, beta receptor II): enables, IEA; ISO
- Dcn (decorin): enables, IDA PMID:18757743
- Abi3bp (ABI family member 3 binding protein): enables, IDA PMID:18757743
- Shh (sonic hedgehog signaling molecule): enables, IDA (occurs in tooth) PMID:11476578
- Eng (endoglin): enables, IEA; ISO
- Ndnf (neuron-derived neurotrophic factor): enables, IDA PMID:18757743
- Smoc2 (SPARC related modular calcium binding 2): enables, IDA PMID:18757743
- 2300002M23Rik (RIKEN cDNA 2300002M23 gene): enables, IDA PMID:18757743
- Tgfbr3 (transforming growth factor, beta receptor III): enables, IDA PMID:12773577; IBA; IEA
- Egflam (EGF-like, fibronectin type III and laminin G domains): enables, IDA PMID:18757743
- Ccdc80 (coiled-coil domain containing 80): enables, IDA PMID:18757743
- Serpine2 (serine (or cysteine) peptidase inhibitor, clade E, member 2): enables, IEA; ISO
- Gzmk (granzyme K): enables, ISS; IEA; ISO
- Gns (glucosamine (N-acetyl)-6-sulfatase): enables, ISO; IEA

Further genes annotated to more specific terms (162):
Nrtn, Fgf12, Aoc1l2, Lipc, Ccn3, Mstn, Col5a3, Cfhr4, Furin, Fbln7, F2, Igfals, Reg3d, Col11a1, Pdcd5, Ccn2, Nod1, Hbegf, Hsd17b12, Hmgb1, Thbs3, Thbs4, Col13a1, Apoa5, Ccn5,
Ptprc, Mpo, Defb34, Pf4, Ptch1, Zfp207, Aoc1l1, Ptprs, Fgfrl1, Apob, Aoc1l3, Ighm, Tnfrsf11b, Efemp2, App, Prelp, Nell2, Liph, Slit1, Col23a1, Zg16, Ccn1, Ccn6, Nod2, Bsph1,
Elane, Slit3, Gfra2, Apoe, Aoc1, Ang4, Slit2, Comp, Cxcl13, Eva1c, Nell1, Twsg1, Nav2, Sfrp1, Pla2g2d, Col25a1, Gpnmb, Fgfr1, Aplp2, Grem2, Itgam, Pcolce, Lysmd3, Trem2, Fgfr4,
Rtn4rl1, Hdgf, Tlr2, Pglyrp3, Adamts15, Chrd, Defb15, Dmbt1, Lamc2, H1f1, Impg1, Pglyrp1, Impg2, Ccn4, Cfhr2, Lrpap1, Bsph2, Alk, Cma2, Reg3b, Ccl5, Ang, Ang5, Fgf1, Agrn,
Rspo1, Clec3b, Rspo2, Mmp7, Rpl22, Mdk, Thbs1, Mcptl, Pcsk6, Pla2g5, Pglyrp4, Ppia, Ang6, Tmem184a, Pcolce2, Col5a1, Vegfa, Postn, Ltf, Fgf10, Dpysl3, Ecm2, Mcpt9, Ambp, Smoc1,
Lipi, Rpl29, Ccl2, Pglyrp2, Fgf7, Jchain, Selp, Prss57, Hk1, Adamts5, Reg3g, Rtn4r, Fbn1, Bmp4, Adgrg1, Colq, Lgr4, Fgf14, Tnxb, Serpinc1, Fgfbp3, Reg4, Tpsb2, Bmp7, Ang2,
Hrg, Cfh, Ctsg, Adamts1, Lpl, Ang3, Cxcl10, Rspo3, Adamtsl5, Aplp1, Vtn, Adgre5

GO term: glycosaminoglycan binding
Binding to a glycan (polysaccharide) containing a substantial proportion of aminomonosaccharide residues.
Identifier: GO:0005539
Parent terms: is a carbohydrate derivative binding
Child terms with annotated genes: heparin binding (147); chondroitin sulfate binding (10); peptidoglycan binding (16); heparan sulfate binding (9)
